SYT2
Homo sapiens, Harmonizome dataset Pathway Commons Protein-Protein Interactions

synaptotagmin II. This gene encodes a synaptic vesicle membrane protein. The encoded protein is thought to function as a calcium sensor in vesicular trafficking and exocytosis. Mutations in this gene are associated with myasthenic syndrome, presynaptic, congenital, with or without motor neuropathy. Alternative splicing results in multiple transcript variants. [provided by RefSeq, Oct 2014] (NCBI Entrez Gene Database, 127833)

Link: http://www.ncbi.nlm.nih.gov/gene/127833
Set type: interacting protein
Association: protein-protein associations from low-throughput or high-throughput protein-protein interaction data
Measurement: association by data aggregation

Genes (66):
YWHAG, COX6B1, COX5A, NEGR1, KLHL3, SEPTIN7, UBC, COX6A1, COX6C, TPP1, WNK1, VDAC3, NPTN, NDUFS1, NDUFA9, THY1, CNP, SLC6A1, NDUFB10, NDUFV1, GNB1, FBN2, CNTN1, GPM6A, UQCRC1,
NSF, PRNP, SYNCRIP, LANCL1, STON2, RAC1, PRKD2, SNAP25, HTT, DIRAS2, STX1B, OPCML, NDUFB9, EPB41L3, STX1A, PLP1, CLTC, VDAC1, TGOLN2, NTM, GNAZ, ALDOC, UQCRH, VDAC2, NDUFA13,
COX5B, UQCRC2, STXBP1, BASP1, GNAO1, CA4, SYP, DPYSL2, GNB2, CYC1, NDUFS3, NDUFS5, CD59, GFAP, SLC25A12, SIRPA
